Organism: Drosophila melanogaster
Source: Gene Ontology annotations
Aspect: cellular component
Evidence codes: ISS sequence or structural similarity

Genes annotated directly (1):
- Pdrg1 (Pdrg1 prefoldin-like subunit): part of, ISS

GO term: RPAP3/R2TP/prefoldin-like complex
A protein complex first characterized in human and comprised of a R2TP module (R2TP complex), a prefoldin-like module (containing both prefoldin-like proteins and canonical prefoldins), WD40 repeat protein Monad/WDR92 and DNA-dependent RNA polymerase subunit RPB5. This complex might have chaperone activity.
Identifier: GO:1990062
Parent terms: is a protein-containing complex
